# dolichyl-phosphate beta-glucosyltransferase activity

Organism: Macaca mulatta
Source: Gene Ontology annotations
Aspect: molecular function
Evidence codes: IBA biological aspect of ancestor; IEA electronic annotation

Catalysis of the reaction: UDP-glucose + dolichyl phosphate = UDP + dolichyl beta-D-glucosyl phosphate.

Genes annotated directly (1):
- ALG5 (ALG5 dolichyl-phosphate beta-glucosyltransferase): enables, IEA; IBA

Identifier: GO:0004581
Parent terms: is a UDP-glucosyltransferase activity
